Organism: Mus musculus
Source: CellMarker 2.0
Tissue: Bone marrow
Condition: normal

Marker genes (2):
- Alpl (alkaline phosphatase, liver/bone/kidney): experiment (PMID 31949165)
- Postn (periostin, osteoblast specific factor): experiment (PMID 31949165)

Cell type: Pre-osteoblast, Bone marrow
Cell Ontology: CL:0000826
Papers: A Wnt-mediated transformation of the bone marrow stromal cell identity orchestrates skeletal regeneration. Nature communications 2020 (PMID 31949165)
